Phenotype: abnormal double-strand break repair via nonhomologous end joining
Species: Schizosaccharomyces pombe
Database: PomBase single-locus phenotype annotations
Description: A cellular process phenotype observed in the vegetative growth phase of the life cycle in which the occurrence of double-strand break repair via nonhomologous end joining (NHEJ) is abnormal. NHEJ is the repair of double-strand breaks in DNA in which the two broken ends are rejoined with little or no sequence complementarity.
Identifier: FYPO:0003661
Synonyms: abnormal double-strand break repair via nonhomologous end joining during vegetative growth; abnormal NHEJ; abnormal nonhomologous end joining
Parent terms: is a abnormal double-strand break repair during vegetative growth
Child terms with annotated genes: decreased fidelity of double-strand break repair via nonhomologous end joining (2)

Genes whose perturbation gives this phenotype (4):
- xrc4 (protein Xrc4): xrc4delta (deletion, Other) PMID:24847916
- lig4 (DNA repair ligase Lig4): lig4delta (deletion, cell growth assay) PMID:17038309; lig4delta (deletion, Other) PMID:24847916
- mre11 (Mre11 nuclease): mre11delta (deletion, Other) PMID:10373582
- xlf1 (XRCC4-like factor xlf1): xlf1delta (deletion, cell growth assay) PMID:17038309; xlf1delta (deletion, Other) PMID:24847916

Further genes annotated to more specific terms (1):
- pku70 (Ku domain protein Pku70)
